# ZNF16 (zinc finger protein 16)

Organism: Homo sapiens
Source: ChEA3 tissue library, colon
Content: genes co-expressed with the factor in samples of this tissue

Co-expressed genes (300):
ACTR3B, ZNF714, CHAF1B, TTL, RBM28, TYRO3, SKA1, ZNF557, ZNF200, RPGRIP1L, CDIN1, THUMPD1, DNTTIP2, ZNF620, RNFT2, METTL8, RAD9B, ZNF639, ZNF584, XRCC2, AUNIP, CFAP92, EXOSC6, ZNHIT3, SCD5,
GSTO2, FCF1, ZNF37A, CFAP418, MEIOC, SCLY, MOCS3, RCN2, ESCO2, GINS3, ZNF121, SPC24, ITGB3BP, DEPDC4, RP5-1063M23.3, KCNJ14, C12orf60, NRDE2, PDE12, TFAP4, ACBD7, CFAP74, ZNF555, RAD51D, DDX19A,
SLC35D4, LYRM4, ACP7, METTL6, ZNF430, ZNF695, CCDC157, SRD5A1, SLC9A7, STK3, FEM1A, EIF4E, ZNF7, MED17, MLANA, SHQ1, SLC36A3, CMSS1, CENPL, GVQW1, SLC4A1AP, HSPA4L, MTPAP, NPHP1, FAM227A,
WDR31, CFAP157, PDZD7, TRUB2, CTD-2311M21.2, ZNF543, CRPPA, CSMD3, TTC7B, TMC2, PGBD4, TMPRSS11B, P2RX5-TAX1BP3, QTRT2, CIMIP5, MTO1, WDR12, ZNF445, LCLAT1, LINC00933, CEP97, ZNF385C, CASP14, CCDC81, TMEM145,
FAM151B, KCNA7, ALDH7A1, YWHAQP5, CFAP251, ZFP42, RILPL1, RP11-169L17.3, DENND2C, RP11-307A17.2, AC007040.11, NME7, ZNF37BP, MTRFR, CCDC148, RP5-1000K24.2, MCPH1, CYP1A2, CYP4F8, RP11-111M22.2, OPRM1, GPR137C, AP4S1, GPALPP1, CYP3A43,
ICA1L, DNAH11, ZC3H14, TMEM192, MMS22L, GTF2IP7, ZNF780A, CYB5R5, PLEKHD1, SLC25A30, ABRAXAS1, KIR3DX1, OLA1P3, A2ML1, CEP89, CA6, ZKSCAN3, CHRNB4, AC009060.1, PCDHA4, SIM2, BCO2, CCDC122, LRRC49, CCDC38,
PUS7L, MORN3, ARHGAP22, NPFFR1, C2orf92, EFCAB6, ZNF713, DMC1, TRIM72, CEP78, LINC02210, TTC34, DRC8, L2HGDH, TPTE2P2, RP11-453N18.1, ACOXL, IFT81, INTU, MACROD2, IFT22, FBXW12, USP37, ZC3H8, ZNF667,
RP11-646I6.3, ZNF670-ZNF695, ST8SIA5, CHEK2, SEC14L6, SAG, CREG2, SFXN2, ADGRD2, RP11-586D19.1, MCF2L2, SEH1L, ZNF382, CFAP107, PDCD6IPP2, ADAM32, DNAL1, TMEM213, DBT, ZNF669, IRAK1BP1, KCNG4, RP11-503N18.5, CEP152, SCAI,
SLC1A6, HTN1, VIRMA, GALR1, AC063976.7, ADAMTS16, KAT7, FER, MYLK3, KIF6, POLN, LCA5L, SPATA6L, FGF13, AP002962.1, KCNB1, DFFA, FAM161A, FAM9C, CEP76, PGBD2, AP003068.18, C2orf81, ANKLE1, DHODH,
LYRM7, TRIM73, SLC27A5, CSPG4P12, CORIN, ZNF619, TMEM116, MED28, KIAA2012, AC109486.1, RP11-484L7.2, ORC6, AC008072.1, BEND6, RP11-77H9.1, TOGARAM2, UNC13C, FAM228B, ARMC10, LRRC37A9P, USP49, IGFL4, SLC35E3, ZNF527, CCDC144A,
SFT2D3, SHISA9, TPH2, SLC7A14, USP8, AC156455.2, ZNF562, TCTN2, ANKRD20A19P, SSTR2, CEACAM22P, NUDCD2, IFT38, KCNV1, LDHAL6CP, RP11-58E21.1, HSP90AB7P, RAET1E, PLA2G2C, TCF23, ZNF365, TCTN1, ABCB9, C16orf95, ZSCAN30,
PPP5D1P, CTCFL, SLITRK5, ZNF286B, FRRS1L, ZBTB8B, KLRD1, CFAP263, NANOG, C8orf34, GLIPR1L2, CTD-2568A17.1, TEX9, ZNF850, GLB1L3, PLA2G4D, CYP46A1, RP11-809N15.3, HNRNPA1P54, TERB1, ORC4, HYAL4, CFAP69, DSTYK, CLN5
